Leber hereditary optic neuropathy
Caenorhabditis elegans, Alliance of Genome Resources disease annotations

A maternally linked genetic disorder that presents in mid-life as acute or subacute central vision loss leading to central scotoma and blindness. The disease has been associated with missense mutations in the mtDNA, in genes for Complex I, III, and IV polypeptides, that can act autonomously or in association with each other to cause the disease. (from Online Mendelian Inheritance in Man, http://www.ncbi.nlm.nih.gov/Omim/, MIM#535000 (April 17, 2001))

Identifier: DOID:705
Synonyms: hereditary optic neuroretinopathy; Leber's Hereditary Optic Atrophy; Leber's Hereditary Optic Neuropathy; Leber's optic atrophy; Leber's optic neuropathy; Leber hereditary optic atrophy
Parent terms: is a mitochondrial metabolism disease; is a Hereditary Optic Atrophies
Child terms with annotated genes: Leber plus disease (3)
Evidence codes: IEA electronic annotation

Associated genes (8):
- rom-5 (rhomboid protease): implicated via orthology, IEA based on PARL (Hsa)
- sod-2 (Superoxide dismutase): implicated via orthology, IEA based on SOD2 (Hsa)
- prkl-1 (LIM zinc-binding domain-containing protein): implicated via orthology, IEA based on PRICKLE3 (Hsa)
- sod-3 (Superoxide dismutase): implicated via orthology, IEA based on SOD2 (Hsa)
- C45B11.6 (Epoxide hydrolase): implicated via orthology, IEA based on EPHX1 (Hsa)
- W01A11.1 (Epoxide hydrolase;Microsomal epoxide hydrolase): implicated via orthology, IEA based on EPHX1 (Hsa)
- dhs-22 (DeHydrogenases, Short chain): implicated via orthology, IEA based on RDH12 (Hsa)
- mks-5 (Protein fantom): implicated via orthology, IEA based on RPGRIP1 (Hsa)

Further genes annotated to more specific terms (2):
- mecr-1 (Enoyl-)
- mecr-2 (Enoyl-)
